Organism: Homo sapiens
Source: GenCC gene-disease validity submissions

Genes (1):
- PHF6 (PHD finger protein 6): definitive (x-linked, ClinGen) PMID:12415272 PMID:15241480; strong (x-linked, Genomics England PanelApp); definitive (x-linked, Illumina) PMID:23791194 PMID:25099957; strong (x-linked, Labcorp Genetics (formerly Invitae)) PMID:12415272 PMID:14756673; 3 more

Disease: Borjeson-Forssman-Lehmann syndrome
Identifier: MONDO:0010537
